# proteasome core activity variant WBPhenotype:0002009

Organism: Caenorhabditis elegans
Source: WormEnrichr library Phenotypes WormBase 2018
Set type: genes associated with a phenotype

Genes (11):
- skn-1 (BZIP domain-containing protein;Protein skinhead-1)
- rpn-10 (26S proteasome non-ATPase regulatory subunit 4)
- eef-1A.1 (Elongation factor 1-alpha)
- eef-1A.2 (Elongation factor 1-alpha)
- sir-2.1 (NAD-dependent protein deacetylase sir-2.1)
- rpt-4 (putative 26S proteasome regulatory subunit 10B)
- rpn-2 (26S proteasome non-ATPase regulatory subunit 1)
- eef-2 (Elongation factor 2)
- pbs-5 (Proteasome subunit pbs-5)
- clec-178 (C-type lectin domain-containing protein)
- eef-1G (putative elongation factor 1-gamma)
